preeclampsia
Homo sapiens, Enrichr library OMIM Expanded

Set type: genes associated with a disease
Resource: http://www.omim.org/downloads

Genes (83):
- ADCY1 (adenylate cyclase 1)
- ADCY2 (adenylate cyclase 2)
- ADCY5 (adenylate cyclase 5)
- ADORA2A (adenosine A2a receptor)
- ADRB2 (adrenoceptor beta 2)
- AHR (aryl hydrocarbon receptor)
- AIP (AHR interacting HSP90 co-chaperone)
- AKAP13 (A-kinase anchoring protein 13)
- APC (APC regulator of Wnt signaling pathway)
- ARHGEF4 (Rho guanine nucleotide exchange factor 4)
- ARNT (aryl hydrocarbon receptor nuclear translocator)
- AXIN2 (axin 2)
- BUB1 (BUB1 mitotic checkpoint serine/threonine kinase)
- CAV1 (caveolin 1)
- CAV3 (caveolin 3)
- CCND1 (cyclin D1)
- CDK1 (cyclin dependent kinase 1)
- CDX2 (caudal type homeobox 2)
- CEBPA (CCAAT enhancer binding protein alpha)
- CGA (glycoprotein hormones, alpha polypeptide)
- CREB1 (cAMP responsive element binding protein 1)
- CREBBP (CREB binding lysine acetyltransferase)
- CRHR1 (corticotropin releasing hormone receptor 1)
- CSNK2A1 (casein kinase 2 alpha 1)
- CSNK2A2 (casein kinase 2 alpha 2)
- CTBP1 (C-terminal binding protein 1)
- CTNNB1 (catenin beta 1)
- CXCR2 (C-X-C motif chemokine receptor 2)
- DRD1 (dopamine receptor D1)
- DRD2 (dopamine receptor D2)
- EGFR (epidermal growth factor receptor)
- EP300 (EP300 lysine acetyltransferase)
- EPHX1 (epoxide hydrolase 1)
- FOS (Fos proto-oncogene, AP-1 transcription factor subunit)
- FUS (FUS DNA/RNA binding protein)
- GIPC1 (GIPC PDZ domain containing family member 1)
- GNAI2 (G protein subunit alpha i2)
- GNAQ (G protein subunit alpha q)
- GNAS (GNAS complex locus)
- GTF2B (general transcription factor IIB)
- HDAC2 (histone deacetylase 2)
- HMGA2 (high mobility group AT-hook 2)
- HNF1A (HNF1 homeobox A)
- HNF1B (HNF1 homeobox B)
- HNF4A (hepatocyte nuclear factor 4 alpha)
- HSP90AA1 (heat shock protein 90 alpha family class A member 1)
- IGF1R (insulin like growth factor 1 receptor)
- IQGAP1 (IQ motif containing GTPase activating protein 1)
- JAK1 (Janus kinase 1)
- JAK2 (Janus kinase 2)
- KPNA2 (karyopherin subunit alpha 2)
- LHB (luteinizing hormone subunit beta)
- LHCGR (luteinizing hormone/choriogonadotropin receptor)
- MEN1 (menin 1)
- NCOR2 (nuclear receptor corepressor 2)
- NFKB1 (nuclear factor kappa B subunit 1)
- NHERF1 (NHERF family PDZ scaffold protein 1)
- NR2F1 (nuclear receptor subfamily 2 group F member 1)
- OPRD1 (opioid receptor delta 1)
- PEE1 (preeclampsia/eclampsia 1)
- PEE2 (Preeclampsia/eclampsia 2)
- PEE3 (Preeclampsia/eclampsia 3)
- PIK3R1 (phosphoinositide-3-kinase regulatory subunit 1)
- PLAG1 (PLAG1 zinc finger)
- POU2F1 (POU class 2 homeobox 1)
- PPARA (peroxisome proliferator activated receptor alpha)
- PPP2CA (protein phosphatase 2 catalytic subunit alpha)
- PRKACA (protein kinase cAMP-activated catalytic subunit alpha)
- PTGIR (prostaglandin I2 receptor)
- PTK2 (protein tyrosine kinase 2)
- PTPN13 (protein tyrosine phosphatase non-receptor type 13)
- PTPRK (protein tyrosine phosphatase receptor type K)
- PTPRU (protein tyrosine phosphatase receptor type U)
- RELA (RELA proto-oncogene, NF-kB subunit)
- RGS18 (regulator of G protein signaling 18)
- SMAD1 (SMAD family member 1)
- STAT3 (signal transducer and activator of transcription 3)
- STOX1 (storkhead box 1)
- TFAP2A (transcription factor AP-2 alpha)
- THRA (thyroid hormone receptor alpha)
- TSHB (thyroid stimulating hormone subunit beta)
- TSHR (thyroid stimulating hormone receptor)
- VIPR1 (vasoactive intestinal peptide receptor 1)
